Organism: Mus musculus
Source: Rat Genome Database disease ontology annotations
Evidence codes: IMP mutant phenotype; ISO sequence orthology

Genes annotated directly (6):
- Robo1 (roundabout guidance receptor 1): ameliorates, ISO PMID:34268498
- Il10 (interleukin 10): IMP PMID:26140236
- Aicda (activation-induced cytidine deaminase): treatment, IMP PMID:20404277
- Tnf (tumor necrosis factor): treatment, IMP PMID:2022919
- Bcl2 (B cell leukemia/lymphoma 2): susceptibility, ISO PMID:14695177
- Cdkn2a (cyclin dependent kinase inhibitor 2A): IMP PMID:11113205

Disease: plasmacytoma
Any discrete, presumably solitary, mass of neoplastic PLASMA CELLS either in BONE MARROW or various extramedullary sites.
Identifier: DOID:3721
Synonyms: Plasma Cell Tumor; Plasma Cell Tumors; Plasmacytomas; Plasmocytoma; Plasmocytomas; solitary myeloma
Parent terms: is a lymphoproliferative syndrome; is a plasma cell neoplasm
